Organism: Homo sapiens
Source: Comparative Toxicogenomics Database

Marker or mechanism genes (4):
- OPRM1 (opioid receptor mu 1): PMID 27192616
- PON1 (paraoxonase 1): PMID 19022366
- GCG (glucagon): PMID 12107204
- GPBAR1 (G protein-coupled bile acid receptor 1): PMID 23041323

Therapeutic target genes (1):
- POMC (proopiomelanocortin): PMID 3421781

Disease: Constipation
Identifier: MESH:D003248
